Organism: Xenopus tropicalis
Source: Gene Ontology annotations
Aspect: molecular function
Evidence codes: IBA biological aspect of ancestor

Genes annotated directly: enables, IBA (4):
pitpna pitpnb pitpnb.2 pitpnm2

Further genes annotated to more specific terms (3):
abca1 atp8b4 XB994119

GO term: phosphatidylcholine intramembrane carrier activity
Enables the transport of phosphatidylcholine from a region of a membrane to a different region on the same membrane.
Identifier: GO:0008525
Parent terms: is a intramembrane lipid carrier activity
Child terms with annotated genes: phosphatidylcholine floppase activity (1); phosphatidylcholine flippase activity (2)
